Organism: Homo sapiens
Source: Harmonizome dataset GO Biological Process Annotations 2015
Set type: biological process

Genes (15):
- CUL3 (cullin 3)
- KLHL12 (kelch like family member 12)
- PREB (prolactin regulatory element binding)
- SAR1B (secretion associated Ras related GTPase 1B)
- SEC13 (SEC13 homolog, nuclear pore and COPII component)
- SEC16A (SEC16 homolog A, endoplasmic reticulum export factor)
- SEC16B (SEC16 homolog B, endoplasmic reticulum export factor)
- SEC23A (SEC23 homolog A, COPII component)
- SEC24A (SEC24 homolog A, COPII component)
- SEC24B (SEC24 homolog B, COPII component)
- SEC24C (SEC24 homolog C, COPII component)
- SEC24D (SEC24 homolog D, COPII component)
- SEC31A (SEC31 homolog A, COPII component)
- TMED10 (transmembrane p24 trafficking protein 10)
- TMED2 (transmembrane p24 trafficking protein 2)

Set: copii vesicle coating
The addition of COPII proteins and adaptor proteins to ER membranes during the formation of transport vesicles, forming a vesicle coat. (Gene Ontology, GO_0048208)
Link: http://amigo.geneontology.org/amigo/term/GO:0048208
